HIV-1 CONTROL
Homo sapiens, Enrichr library GWAS Catalog 2025

Set type: genes mapped to variants associated with a trait
Resource: https://www.ebi.ac.uk/gwas

Genes (15):
BTNL2, CDSN, DDR1, HCRTR2, HLA-A, HLA-B, HLA-C, MICA, MUCL3, NOTCH4, POLR1H, RNF39, TNXB, TRIM10, VARS2
